PADI4
Homo sapiens, miEAA, miRTarBase mature

microRNAs (9):
hsa-miR-4786-5p, hsa-miR-6849-3p, hsa-miR-335-5p, hsa-miR-3926, hsa-miR-548s, hsa-miR-3675-3p, hsa-miR-6801-5p, hsa-miR-4738-3p, hsa-miR-3190-5p
